# abnormal mandibular nerve morphology

Organism: Mus musculus
Source: Mouse Genome Informatics, Mammalian Phenotype annotations of single-gene genotypes

any structural anomaly of the motor and sensory nerve subdivision of the trigeminal nerve that transmits sensory information from the auricle, the external acoustic meatus, tympanic membrane, temporal region, the cheek, the skin overlying the mandible, the anterior portion of the tongue, the floor of the mouth, lower teeth and gingiva and transmits motor information from the muscles of mastication, the mylohyoid muscle and digastric muscle and the muscles tensor tympani and tensor veli palatini

Genes whose perturbation gives this phenotype (2):
- Erbb3 (erb-b2 receptor tyrosine kinase 3): Erbb3<m3329Ddg>/Erbb3<m3329Ddg>
- Ednra (endothelin receptor type A): Ednra<tm6(Edn1)Hku>/Ednra<+> PMID:19017795

Further genes annotated to more specific terms (5):
Crim1, Dlx2, Morc2a, Nrg1, Tbx1

Identifier: MP:0009800
Synonyms: abnormal CN V3; abnormal V3 nerve morphology
Parent terms: is a abnormal trigeminal nerve morphology
Child terms with annotated genes: absent mandibular nerve (3); abnormal mandibular nerve branching (4); abnormal mandibular nerve innervation pattern (1)
